Gene list: FRK
Organism: Homo sapiens
Source: Harmonizome dataset MSigDB Cancer Gene Co-expression Modules
Set type: co-expressed gene
Association: gene-gene associations by co-expression of genes across collections of microarray samples
Measurement: gene expression by microarray or RNA-seq
fyn-related Src family tyrosine kinase. The protein encoded by this gene belongs to the TYR family of protein kinases. This tyrosine kinase is a nuclear protein and may function during G1 and S phase of the cell cycle and suppress growth. [provided by RefSeq, Jul 2008] (NCBI Entrez Gene Database, 2444)
Link: http://www.broadinstitute.org/gsea/msigdb/cards/MORF_FRK

Genes (110):
- ADAM7 (ADAM metallopeptidase domain 7)
- ADGRB3 (adhesion G protein-coupled receptor B3)
- AKAP4 (A-kinase anchoring protein 4)
- AKAP5 (A-kinase anchoring protein 5)
- AKR1D1 (aldo-keto reductase family 1 member D1)
- ANGPTL7 (angiopoietin like 7)
- AP4E1 (adaptor related protein complex 4 subunit epsilon 1)
- ART3 (ADP-ribosyltransferase 3 (inactive))
- ASTN1 (astrotactin 1)
- ATG4B (autophagy related 4B cysteine peptidase)
- ATRNL1 (attractin like 1)
- AVP (arginine vasopressin)
- AVPR1A (arginine vasopressin receptor 1A)
- BAAT (bile acid-CoA:amino acid N-acyltransferase)
- BMPER (BMP binding endothelial regulator)
- BRDT (bromodomain testis associated)
- CASQ2 (calsequestrin 2)
- CBLIF (cobalamin binding intrinsic factor)
- CHRNA3 (cholinergic receptor nicotinic alpha 3 subunit)
- CNTF (ciliary neurotrophic factor)
- CRP (C-reactive protein)
- CUL3 (cullin 3)
- DCAF4 (DDB1 and CUL4 associated factor 4)
- DCC (DCC netrin 1 receptor)
- DFFB (DNA fragmentation factor subunit beta)
- DKFZP586K1520
- DMP1 (dentin matrix acidic phosphoprotein 1)
- DOC2A (double C2 domain alpha)
- DZIP1 (DAZ interacting zinc finger protein 1)
- EIF2B1 (eukaryotic translation initiation factor 2B subunit alpha)
- EPHA7 (EPH receptor A7)
- FAM13C (family with sequence similarity 13 member C)
- FRK (fyn related Src family tyrosine kinase)
- GABRA6 (gamma-aminobutyric acid type A receptor subunit alpha6)
- GCNT2 (glucosaminyl (N-acetyl) transferase 2 (I blood group))
- GK2 (glycerol kinase 2)
- GPR176 (G protein-coupled receptor 176)
- GPR4 (G protein-coupled receptor 4)
- GRM8 (glutamate metabotropic receptor 8)
- H4C2 (H4 clustered histone 2)
- HCG4 (HLA complex group 4)
- HDAC9 (histone deacetylase 9)
- HOXD9 (homeobox D9)
- IFNA4 (interferon alpha 4)
- IFT88 (intraflagellar transport 88)
- IL9 (interleukin 9)
- IREB2 (iron responsive element binding protein 2)
- KALRN (kalirin RhoGEF kinase)
- KCNH1 (potassium voltage-gated channel subfamily H member 1)
- KCNH7 (potassium voltage-gated channel subfamily H member 7)
- KIAA0087 (KIAA0087 lncRNA)
- KRT37 (keratin 37)
- LCAT (lecithin-cholesterol acyltransferase)
- LCMT2 (leucine carboxyl methyltransferase 2)
- LCT (lactase)
- LRRTM2 (leucine rich repeat transmembrane neuronal 2)
- MATCAP2 (microtubule associated tyrosine carboxypeptidase 2)
- MATN4 (matrilin 4)
- MINAR1 (membrane integral NOTCH2 associated receptor 1)
- MLLT3 (MLLT3 super elongation complex subunit)
- MTRF1L (mitochondrial translation release factor 1 like)
- MYBPH (myosin binding protein H)
- MYT1 (myelin transcription factor 1)
- NACAD (NAC alpha domain containing)
- NMBR (neuromedin B receptor)
- ODF2 (outer dense fiber of sperm tails 2)
- OPHN1 (oligophrenin 1)
- ORC4 (origin recognition complex subunit 4)
- P2RY6 (pyrimidinergic receptor P2Y6)
- PDCL (phosducin like)
- PHTF1 (putative homeodomain transcription factor 1)
- PPP6R2 (protein phosphatase 6 regulatory subunit 2)
- PRM2 (protamine 2)
- PRORP (protein only RNase P catalytic subunit)
- PSMD4P1 (proteasome 26S subunit, non-ATPase 4 pseudogene 1)
- RBM17 (RNA binding motif protein 17)
- RFPL1S (RFPL1 antisense RNA 1)
- RFX1 (regulatory factor X1)
- RPGRIP1 (RPGR interacting protein 1)
- RPGRIP1L (RPGRIP1 like)
- SAA4 (serum amyloid A4, constitutive)
- SCN2A (sodium voltage-gated channel alpha subunit 2)
- SERPINA5 (serpin family A member 5)
- SERPINC1 (serpin family C member 1)
- SLCO1B1 (solute carrier organic anion transporter family member 1B1)
- SLCO2A1 (solute carrier organic anion transporter family member 2A1)
- SLITRK2 (SLIT and NTRK like family member 2)
- SNUPN (snurportin 1)
- SPAG8 (sperm associated antigen 8)
- SPAM1 (sperm adhesion molecule 1)
- SSX2IP (SSX family member 2 interacting protein)
- ST8SIA4 (ST8 alpha-N-acetyl-neuraminide alpha-2,8-sialyltransferase 4)
- STARD13 (StAR related lipid transfer domain containing 13)
- STBD1 (starch binding domain 1)
- TAF4 (TATA-box binding protein associated factor 4)
- TBC1D12 (TBC1 domain family member 12)
- TBC1D31 (TBC1 domain family member 31)
- TCF15 (transcription factor 15)
- TCF21 (transcription factor 21)
- TNFSF11 (TNF superfamily member 11)
- TNNI2 (troponin I2, fast skeletal type)
- TPH1 (tryptophan hydroxylase 1)
- TRIM9 (tripartite motif containing 9)
- UGT2B4 (UDP glucuronosyltransferase family 2 member B4)
- VPS41 (VPS41 subunit of HOPS complex)
- WIPF1 (WAS/WASL interacting protein family member 1)
- ZNF154 (zinc finger protein 154)
- ZNF177 (zinc finger protein 177)
- ZNF208 (zinc finger protein 208)
- ZNF264 (zinc finger protein 264)
